Disease: Floppy Muscles
Species: Homo sapiens
Database: DisGeNET, all sources
UMLS: C0427201
Class: Sign or Symptom

Score 0.3 or more (6):
ABAT, LETM1, MECP2, RRM2B, CHST14, KANSL1
